Organism: Rattus norvegicus
Source: Reactome, Enrichment Map gene sets
Note: members projected from human orthologs

Genes (4):
Polb Xrcc1 Apex1 Lig3

Pathway: Resolution of AP sites via the single-nucleotide replacement pathway
Identifier: 10183959
